familial hypertrophic cardiomyopathy
Mus musculus, Alliance of Genome Resources disease annotations

A hypertrophic cardiomyopathy that is characterized by thickening of the heart muscle and has material basis in autosomal dominant inheritance of one or more gene mutations.

Identifier: DOID:0080326
Synonyms: familial asymmetric septal hypertrophy; familial hypertrophic cardiomyopathies; familial ventricular hypertrophy; hereditary ventricular hypertrophies; hereditary ventricular hypertrophy; obstructive asymmetric septal hypertrophy
Parent terms: is a hypertrophic cardiomyopathy; is a genetic disease
Child terms with annotated genes: hypertrophic cardiomyopathy 27 (1); hypertrophic cardiomyopathy 1 (3); hypertrophic cardiomyopathy 2 (1); hypertrophic cardiomyopathy 3 (1); hypertrophic cardiomyopathy 4 (1); hypertrophic cardiomyopathy 6 (1); hypertrophic cardiomyopathy 7 (1); hypertrophic cardiomyopathy 8 (1); hypertrophic cardiomyopathy 9 (1); hypertrophic cardiomyopathy 10 (4); hypertrophic cardiomyopathy 11 (11); hypertrophic cardiomyopathy 12 (1); hypertrophic cardiomyopathy 13 (1); hypertrophic cardiomyopathy 14 (1); hypertrophic cardiomyopathy 15 (1); hypertrophic cardiomyopathy 16 (1); hypertrophic cardiomyopathy 17 (1); hypertrophic cardiomyopathy 18 (1); hypertrophic cardiomyopathy 20 (1); hypertrophic cardiomyopathy 26 (1); hypertrophic cardiomyopathy 25 (1); autosomal dominant nonsyndromic deafness 22 (1)
Evidence codes: IEA electronic annotation

Associated genes (20):
- Myh7b (myosin, heavy chain 7B, cardiac muscle, beta): implicated via orthology, IEA based on Mhc (Dme)
- Myh4 (myosin, heavy polypeptide 4, skeletal muscle): implicated via orthology, IEA based on Mhc (Dme)
- Fhod3 (formin homology 2 domain containing 3): implicated via orthology, IEA based on FHOD3 (Hsa)
- Trim63 (tripartite motif-containing 63): implicated via orthology, IEA based on TRIM63 (Hsa)
- Myh2 (myosin, heavy polypeptide 2, skeletal muscle, adult): implicated via orthology, IEA based on Mhc (Dme)
- Myl2 (myosin, light polypeptide 2, regulatory, cardiac, slow): implicated via orthology, IEA based on MYL2 (Hsa)
- Myh1 (myosin, heavy polypeptide 1, skeletal muscle, adult): implicated via orthology, IEA based on Mhc (Dme)
- Mybpc3 (myosin binding protein C, cardiac): implicated via orthology, IEA based on MYBPC3 (Hsa)
- Myh6 (myosin, heavy polypeptide 6, cardiac muscle, alpha): implicated via orthology, IEA based on Mhc (Dme)
- Myh3 (myosin, heavy polypeptide 3, skeletal muscle, embryonic): implicated via orthology, IEA based on Mhc (Dme)
- Corin (corin, serine peptidase): implicated via orthology, IEA based on CORIN (Hsa)
- Myh7 (myosin, heavy polypeptide 7, cardiac muscle, beta): implicated via orthology, IEA based on Mhc (Dme)
- Klhl24 (kelch-like 24): implicated via orthology, IEA based on KLHL24 (Hsa)
- Myl9 (myosin, light polypeptide 9, regulatory): implicated via orthology, IEA based on MYL9 (Hsa)
- Tnnt2 (troponin T2, cardiac): implicated via orthology, IEA based on TNNT2 (Hsa)
- Myh8 (myosin, heavy polypeptide 8, skeletal muscle, perinatal): implicated via orthology, IEA based on Mhc (Dme)
- Tpm1 (tropomyosin 1, alpha): implicated via orthology, IEA based on TPM1 (Hsa)
- Myh13 (myosin, heavy polypeptide 13, skeletal muscle): implicated via orthology, IEA based on Mhc (Dme)
- Calm3 (calmodulin 3): implicated via orthology, IEA based on CALM3 (Hsa)
- Myh15 (myosin, heavy chain 15): implicated via orthology, IEA based on Mhc (Dme)

Further genes annotated to more specific terms (30):
- Actl7a (actin-like 7a)
- Acta1 (actin alpha 1, skeletal muscle)
- Mylpf (myosin light chain, phosphorylatable, fast skeletal muscle)
- Actl9 (actin-like 9)
- Actrt3 (actin related protein T3)
- Prkag2 (protein kinase, AMP-activated, gamma 2 non-catalytic subunit)
- Myl7 (myosin, light polypeptide 7, regulatory)
- Actb (actin, beta)
- Actc1 (actin, alpha, cardiac muscle 1)
- Alpk3 (alpha-kinase 3)
- Nexn (nexilin)
- Myl3 (myosin, light polypeptide 3)
- Jph2 (junctophilin 2)
- Tnnc1 (troponin C, cardiac/slow skeletal)
- Myl10 (myosin, light chain 10, regulatory)
- Acte1 (actin, epsilon 1)
- Csrp3 (cysteine and glycine-rich protein 3)
- Actg1 (actin, gamma, cytoplasmic 1)
- Tnni3 (troponin I, cardiac 3)
- Actrt1 (actin-related protein T1)
- Cav3 (caveolin 3)
- Myo6 (myosin VI)
- Pln (phospholamban)
- Vcl (vinculin)
- Ttn (titin)
- Actrt2 (actin-related protein T2)
- Flnc (filamin C, gamma)
- Actl7b (actin-like 7b)
- Tcap (titin-cap)
- Myoz2 (myozenin 2)
